Organism: Homo sapiens
Source: miEAA, miRTarBase mature

microRNAs (3):
- hsa-miR-346
- hsa-miR-192-5p
- hsa-miR-215-5p

microRNA set: RAD54B
